GO term: carboxylic acid catabolic process
Species: Xenopus laevis
Database: Gene Ontology annotations
Description: The chemical reactions and pathways resulting in the breakdown of carboxylic acids, any organic acid containing one or more carboxyl (-COOH) groups.
Identifier: GO:0046395
Synonyms: carboxylic acid breakdown; carboxylic acid catabolism; carboxylic acid degradation
Parent terms: is a carboxylic acid metabolic process; is a small molecule catabolic process
Child terms with annotated genes: aromatic amino acid catabolic process (15); branched-chain amino acid catabolic process (8); N-acetylneuraminate catabolic process (4); dicarboxylic acid catabolic process (4); monocarboxylic acid catabolic process (31); proteinogenic amino acid catabolic process (30); non-proteinogenic amino acid catabolic process (3)
Aspect: biological process
Evidence codes: IEA electronic annotation

Genes annotated directly (1):
- acadsb.L (acyl-CoA dehydrogenase short/branched chain L homeolog): acts upstream of or within, IEA

Further genes annotated to more specific terms (76):
hsd17b4.L, hacl1.L, decr2.L, gcat.L, renbp.L, asrgl1.L, acadm.L, dbt.S, gstz1.L, echs1.L, gldc.S, ido2.L, cpt2.L, aldh1l2.S, fah.L, cyp26a1.S, pccb.S, pah.S, slc25a44.L, amdhd2.L, ehhadh.S, acadl.L, hibadh.S, gpt2.L, hal.L,
kynu.L, acadvl.L, tat.L, aldh5a1.S, npl.S, gcsh.L, hgd.L, hibadh.L, gpt.S, acox2.L, pah.L, hadha.S, gcat.S, acox3.L, phyh.S, phyh.L, dbt.L, acat1.L, acadm.S, aldh1l2.L, aldh1l1.L, hpd.L, ech1.L, hadha.L, acoxl.L,
mccc2.S, gpt.L, haao.L, hibch.L, acox1.L, etfb.L, tdo2.L, amt.L, ddo.L, acmsd.L, cpt1b.L, acat1.S, aldh5a1.L, cpt2.S, slc25a44.S, cyp26a1.L, hal.2.L, npl.L, pccb.L, cpt1al.L, prodh.L, prodh2.L, acsf3.S, acox1.S, hal.2.S,
ilvbl
